Organism: Xenopus laevis
Source: Alliance of Genome Resources disease annotations
Evidence codes: IEA electronic annotation

Associated genes (2):
- foxn1.L (forkhead box N1 L homeolog): implicated via orthology, IEA based on FOXN1 (Hsa)
- foxn1.S (forkhead box N1 S homeolog): implicated via orthology, IEA based on FOXN1 (Hsa)

Disease: Nezelof syndrome
A T cell deficiency that results from the disfunction or underdevelopment of the thymus.
Identifier: DOID:2012
Synonyms: immune defect due to absence of thymus; Nezelof's syndrome; T-cell immunodeficiency with thymic aplasia; thymic aplasia; thymic dysplasia with normal immunoglobulins; TIDTA
Parent terms: is a autosomal recessive disease; is a T cell deficiency
